Organism: Homo sapiens
Source: Enrichr library UK Biobank GWAS v1
Set type: genes mapped to variants associated with a trait
Resource: https://www.ukbiobank.ac.uk/tag/gwas/

Genes (303):
ACHE, ACMSD, ACTN2, ACTN4, ACVR2A, ADCK1, ADGRL4, ADGRV1, ADPGK, AHNAK, ALG10, ALG10B, ANKRD1, APOE, ARHGAP10, ARHGAP26, ARHGEF40, ARPC1B, ASF1A, ATP2A2, ATXN1, B3GAT3, B3GNT7, BCAT1, BCL11A,
BCL2L11, BMS1, C10orf126, C19orf47, CACNA1C, CACNA1D, CACNA2D1, CACNB2, CALCRL, CAPN12, CAPZA2, CARMIL1, CASP7, CASZ1, CCDC141, CCDC63, CCNL1, CD34, CDH11, CDH16, CDH19, CDH2, CDH6, CELF4, CEP120,
CETN3, CHAC2, CHRM2, CLIP4, CLMP, CMYA5, CNTN4, CNTN5, COL4A3, COLQ, COPS3, CPNE8, CPT1A, CR2, CRPPA, CSMD1, CSPG5, CTAGE1, CTBP1, CTNNB1, CTNNBL1, CTNND1, CYP2D6, CYP3A43, DGLUCY,
DOCK3, DSP, ECE2, EIF4E2, ENTPD6, ERBB3, ESRRG, FAM9A, FBN2, FBXL17, FDFT1, FEN1, FGD5, FHOD3, FITM2, FLCN, FNDC3B, FNIP2, FRG1BP, FRMD4B, GAB1, GAB2, GAREM1, GCKR, GJA1,
GNAS, GNB4, GNG11, GNGT1, GPATCH2, GPR137, GPR139, GRM2, GTPBP1, H2BC11, H2BC4, HAND2, HCN4, HDX, HEATR5A, HERC1, HLA-A, HMGN1, HNRNPD, HPDL, HRCT1, HSD17B12, HSF2, HSP90AA1, HYAL1,
HYAL4, ICMT, ID2, IGSF1, ILRUN, IRF2BP2, ISL1, JAZF1, KANK2, KCNJ5, KCNJ5-AS1, KCNK3, KDM4B, KHNYN, KIAA0087, KIAA1755, KIF1B, KLHL42, KNTC1, LEMD2, LINC01549, LINC02871, LMCD1, LMO4, LMOD1,
LMOD2, LMX1B, LNX2, LTBP3, MACF1, MAPKAP1, MAST2, MC4R, MCTP2, MECOM, MED13L, MEF2D, MEGF9, MEIS1, MET, MFSD6, MIR1-1HG, MIX23, MKLN1, MLIP, MLLT6, MN1, MRPS30, MRPS6, MSH6,
MTRF1, MXRA7, MYH11, MYH6, MYPN, MYRF, MYT1, NEGR1, NEMP2, NFAT5, NFATC1, NFIB, NID2, NKX2-5, NPAS2, NR3C1, NR3C2, NREP, NTAN1, NUP205, OR2B2, OR2J3, OSBPL6, PALLD, PARP6,
PAX2, PDE3A, PHACTR4, PILRB, PKD2L1, PKHD1, PKIB, PKP2, PLEC, PLVAP, PML, PMP22, POC5, POP4, PPARGC1A, PPFIA2, PPIL1, PREP, PRKAR2A, PRL, RAB24, RABGAP1L, RAD51AP2, RASSF3, RBBP5,
RBL2, RBM20, RGS6, RNF123, RNF220, RPRML, RPS6KA5, RRAS2, RYR2, SALL1, SATB1, SCAND3, SCN10A, SCN5A, SENP2, SETD1A, SFMBT1, SGIP1, SH3BGRL3, SLC25A20, SLC25A26, SLC2A1, SLC35F1, SLC39A10, SLC4A10,
SPATS2L, SPEG, SPOCK1, SREBF1, SRL, SRRT, SSBP2, SSBP3, SSPN, STIMATE, STK11, SUN2, SVIL, SWAP70, SYNPO2L, SYT10, TAF6, TANC1, TBC1D32, TBX20, TBX5, TCF21, TEKT3, TEKT5, TESK2,
TFEB, THADA, THRB, TLE4, TM6SF1, TMEM131L, TMEM161B, TMEM26, TMEM273, TP53I11, TRAIP, TRPM4, TUBA1C, UFSP1, USP4, VSNL1, WDR62, WFS1, WNT8A, WT1, YAP1, ZBTB38, ZHX3, ZKSCAN1, ZNF337,
ZNF689, ZNF800, ZNF804A

Gene set: Automated pulse rate reading 102 raw
